Organism: Mus musculus
Source: miEAA, miRBase Seed family mature

microRNAs (1):
- mmu-miR-669k-5p

microRNA set: GUGCAUG
